FEM1C
Homo sapiens, miEAA, NPInter mature

microRNAs (61):
hsa-miR-106a-3p, hsa-miR-106b-3p, hsa-miR-1226-3p, hsa-miR-1270, hsa-miR-1278, hsa-miR-128-3p, hsa-miR-1322, hsa-miR-142-3p, hsa-miR-144-3p, hsa-miR-155-3p, hsa-miR-17-3p, hsa-miR-183-3p, hsa-miR-188-3p, hsa-miR-20a-3p, hsa-miR-20b-3p, hsa-miR-301b-3p, hsa-miR-302a-3p, hsa-miR-302b-3p, hsa-miR-302c-3p, hsa-miR-302d-3p, hsa-miR-302e, hsa-miR-3153, hsa-miR-3163, hsa-miR-340-3p, hsa-miR-34a-3p,
hsa-miR-372-3p, hsa-miR-373-3p, hsa-miR-377-3p, hsa-miR-409-3p, hsa-miR-411-3p, hsa-miR-4261, hsa-miR-4267, hsa-miR-505-3p, hsa-miR-512-3p, hsa-miR-513a-3p, hsa-miR-519d-3p, hsa-miR-520a-3p, hsa-miR-520b-3p, hsa-miR-520c-3p, hsa-miR-520d-3p, hsa-miR-520e-3p, hsa-miR-526b-3p, hsa-miR-542-3p, hsa-miR-545-3p, hsa-miR-548c-3p, hsa-miR-548l, hsa-miR-551b-3p, hsa-miR-5590-3p, hsa-miR-580-3p, hsa-miR-584-5p,
hsa-miR-590-3p, hsa-miR-601, hsa-miR-607, hsa-miR-620, hsa-miR-630, hsa-miR-640, hsa-miR-641, hsa-miR-656-3p, hsa-miR-877-3p, hsa-miR-93-3p, hsa-miR-936
